Gene set: hsa-miR-4666-5p
Species: Homo sapiens
Database: Harmonizome dataset TargetScan Predicted Conserved microRNA Targets
Link: http://www.targetscan.org/cgi-bin/targetscan/vert_70/targetscan.cgi?mirg=hsa-miR-4666-5p
Set type: microRNA
Association: target gene-microRNA associations predicted using conserved miRNA seed sequences
Measurement: association by computational motif search

Genes (463):
FCHO2, TBX22, ARHGAP42, RAB38, LRP3, PDCD4, HS2ST1, PCF11, MICU2, ACTN4, NAMPT, ERO1B, GFRA1, PAG1, PLEKHA5, STX18, SLC2A13, FHL1, SLF1, RALGAPA2, TMOD3, LARP4B, MTCL2, FAM43A, WBP4,
E2F7, GLUD1, GLUD2, CDKN2C, SMIM13, EIF4B, TIA1, ELAVL1, NSG1, SYT4, SAMD4A, PRMT3, DR1, DMD, RAPGEF2, KHDRBS3, BOD1L1, CDK7, RAB5C, TOMM70, UBE2B, TPP2, JAZF1, PTP4A1, KLF3,
ZPLD1, ASCL1, NRSN1, OAZ2, GLI3, SDHAF2, LHFPL3, SLC25A36, MEF2C, WTAP, KCTD16, PDE3A, SEZ6, CCT3, CAMK2D, CDH11, STYX, BBX, CTLA4, CNTN3, PKD2, NEXMIF, COG5, SLITRK5, FBN1,
PSD2, ELF2, ANGPTL1, EIF4G3, PDSS1, PGM1, SAV1, GRIA4, MED31, PUM1, TMEM47, SPAG1, WDHD1, ANKHD1, WAC, ING4, GORAB, CERT1, DPY19L1, DCUN1D2, CCDC93, DENND5B, TENM2, LRRTM2, MN1,
DDX3Y, SOCS4, C4orf17, QKI, MYSM1, SMC6, RTL10, SOX10, KCNIP4, BICDL1, DDX3X, TMEFF2, APC, DCAF7, ARHGAP44, GCLC, ADCYAP1, ORMDL1, PPARGC1A, ZBTB11, MED23, PBRM1, SRC, KIAA0408, VPS13D,
SLC5A3, TOB2, TIMELESS, PPP3R1, CSMD1, TIFAB, ARID4B, MTDH, SYDE2, SLC5A12, AKAP6, PAK2, LDB2, ACAP2, NR4A1, ZNF300, NSD1, RAP1B, PATL1, UBE2V2, PHF2, ADCYAP1R1, ANKRD37, SOX21, UNC5C,
MIA3, DZIP3, ITPR1, RNF220, CAPRIN1, GABPB1, PELI1, ZNF655, EP300, XPO7, MRTFB, EIF3J, RTN1, MAPK10, DLGAP4, EPHA4, MYO1E, SLC44A1, FLRT3, CDH8, CASKIN2, GAB1, TRAPPC10, FBXO11, FZD7,
DDX6, KMT5A, YIPF6, VPS13C, ZDBF2, EIF5, TTC28, LRIG1, SUMO2, ZCCHC14, ANKRD12, UBE2A, SFMBT2, SLBP, FAM76B, TTN, USP42, ASXL2, BRD10, DIP2B, BAHD1, CLCN5, WASL, ATP7A, ATP2A2,
ZNF521, CLDN1, REV1, TMEM35A, GABRB2, C17orf75, STK24, INSR, PAIP1, SATB2, PAFAH1B1, HOXD1, DPP10, SENP5, BDNF, MAFB, ZNF331, E2F6, TAF4, GPR158, XPO1, HIPK1, ALYREF, WASF2, TOM1L2,
KANSL1, HSPE1, MNT, ZNF507, STON1, SET, ULK2, ERLIN2, ZFHX4, BLOC1S6, PAPPA, MTRR, SSR3, NBEA, ZNF292, EGLN1, TECPR2, ZMIZ1, ARNT, SEMA6D, RIPOR2, CARF, ATMIN, CADM2, NAV3,
MINAR1, LMO3, CNTNAP2, MARK1, SLC26A7, YTHDC1, CAMTA1, CHRDL1, CPEB4, BTBD7, ZNF329, DDHD1, NUS1, DLX5, OLFM1, SLC17A5, GPC4, LZTS1, ZMYM2, UFSP2, ADAMTS19, ATRN, BACH1, ANAPC7, EMP1,
CTDSPL, PLN, DAPK1, FRMD4A, SPAST, FOXO3, RSU1, TANC2, PTPN11, SPRYD4, PHF14, ESYT2, TRIM24, RASAL2, LIMCH1, EIF4E3, ATF7, SRSF12, FRMD4B, PKN2, ZSWIM6, TSHZ3, ASB7, PRKRA, SERTAD2,
CLASP2, COL18A1, EGR2, CPT1A, ADNP2, MAPK9, TMEM237, CACNA1B, HP1BP3, RECK, CALML4, TRAM2, GALNT7, ODR4, ENAH, FAM133B, TET1, FOXP4, DNAJB14, USP7, YAF2, WSCD1, MYT1L, OCLN, NSG2,
FAM120C, SUMF1, HSPA9, GGCX, CREBBP, RIOX2, HACE1, TIMM17B, NR1D2, TM9SF3, SDC3, VPS26A, PPTC7, HYCC2, B4GALT5, USP47, KCNAB2, LPAR1, TMEM65, NXPE3, OTUB1, RAP2C, MYO10, MTX3, NXPH1,
KCNH8, HPN, POU3F1, HNRNPU, PIP4K2A, MTCL3, MTMR2, ZNF516, EXOC5, ZMAT2, NUCKS1, HDAC5, ARL1, CNGB3, TTC9, BAZ1B, SCARA3, GPCPD1, ZNF280D, LENG8, WNK1, TRAK2, ZEB2, SETD7, TFRC,
SETD1B, ROBO2, MIER3, IPO7, TNRC6B, PNRC2, REPS2, JOSD1, SEC62, UBE2G1, TCF4, CCNG2, MXD1, YWHAZ, NOL4L, EIF4E, CHD7, PLEKHA6, MTMR6, SLC38A1, FZD3, ARHGAP5, STX6, FMNL3, TAOK1,
RIMS1, PAPOLG, MRTFA, BRWD3, RXRA, CUX1, MBNL1, SP3, VEZF1, FNDC3B, CACNB4, WDR33, PARVA, DACH1, WWP2, TMEM181, ITPRIPL2, MAF, CRTC1, TNPO1, JAKMIP3, SYNGR1, DCP1A, INO80D, SPRY3,
ZIC1, MAP3K3, PRKCI, MPP7, CANX, TET3, MEGF10, HIPK2, TMEM33, TLK1, DPY19L3, UBN2, DCTN5, SERBP1, NR2C2, RORA, UBE2H, CACNA1C, ITCH, BACH2, THRB, TMEM26, NUDT4, SGTB, METTL8,
RAB11FIP1, MAP3K2, SOCS7, PRR14L, PTPRD, SEMA6A, RUNX1T1, SEPTIN11, ONECUT2, SPIN1, USP46, SEPSECS, VCPIP1
